# cAMP/PKA signal transduction

Organism: Macaca mulatta
Source: Gene Ontology annotations
Aspect: biological process
Evidence codes: IBA biological aspect of ancestor; IEA electronic annotation

An intracellular signaling cassette that starts with production of cyclic AMP (cAMP) by adenylate cyclase (either transmembrane or soluble), which activates protein kinase A, and ends with activation of downstream effectors such as the transcription factor CREB that further transmit the signal within the cell.

Genes annotated directly (3):
- CREB1 (cAMP responsive element binding protein 1): involved in, IBA; IEA
- ATF1 (activating transcription factor 1): involved in, IBA; IEA
- CREM (cAMP responsive element modulator): involved in, IBA

Genes annotated directly: involved in, IEA (9):
- MROH2B (maestro heat like repeat family member 2B)
- CREBBP (CREB binding protein)
- EZR (ezrin)
- AKAP12 (A-kinase anchoring protein 12)
- EDNRA (endothelin receptor type A)
- SRCAP (Snf2 related CREBBP activator protein)
- SCN11A (sodium voltage-gated channel alpha subunit 11)
- SFN (stratifin)
- EDN1 (endothelin 1)

Identifier: GO:0141156
Synonyms: cAMP/PKA signaling cassette
Parent terms: is a intracellular signaling cassette
